GO term: pentose-phosphate shunt, non-oxidative branch
Species: Rattus norvegicus
Database: Gene Ontology annotations
Description: The branch of the pentose-phosphate shunt which does not involve oxidation reactions. It comprises a series of sugar phosphate interconversions, starting with ribulose 5-P and producing fructose 6-P and glyceraldehyde 3-P.
Identifier: GO:0009052
Synonyms: pentose phosphate pathway, non-oxidative branch; pentose phosphate shunt, non-oxidative branch; pentose-phosphate pathway, non-oxidative branch
Parent terms: is a generation of precursor metabolites and energy; is a glyceraldehyde-3-phosphate metabolic process; part of pentose-phosphate shunt
Aspect: biological process
Evidence codes: IBA biological aspect of ancestor; IDA direct assay; IEA electronic annotation; ISO sequence orthology

Genes annotated directly (6):
- Tkt (transketolase): involved in, IDA PMID:16116031; IDA PMID:3079759; IBA; IEA; 1 more
- Shpk (sedoheptulokinase): involved in, ISO
- Taldo1 (transaldolase 1): involved in, IDA PMID:3079759; IDA PMID:8477719; IBA; IEA; 1 more
- Tktl2 (transketolase-like 2): involved in, IEA
- Rpia (ribose 5-phosphate isomerase A): involved in, IDA PMID:3079759; IEA; IBA
- Rpe (ribulose-5-phosphate-3-epimerase): involved in, IDA PMID:3079759; IBA
